Phosphatidylcholine
Homo sapiens, Harmonizome dataset MW Enzyme Metabolite Associations

Link: https://www.kegg.jp/entry/C00157
Set type: metabolite
Association: protein-metabolite associations from low-throughput or high-throughput metabolomics studies
Measurement: association by data aggregation

Genes (34):
- LPCAT3 (lysophosphatidylcholine acyltransferase 3)
- PLD4 (phospholipase D family member 4)
- PLA2G4F (phospholipase A2 group IVF)
- PLA2G5 (phospholipase A2 group V)
- LPCAT2 (lysophosphatidylcholine acyltransferase 2)
- PLA2G2F (phospholipase A2 group IIF)
- CEPT1 (choline/ethanolamine phosphotransferase 1)
- LCAT (lecithin-cholesterol acyltransferase)
- SGMS1 (sphingomyelin synthase 1)
- PLA2G4B (phospholipase A2 group IVB)
- LRAT (lecithin retinol acyltransferase)
- PLAAT3 (phospholipase A and acyltransferase 3)
- PLB1 (phospholipase B1)
- PLA2G4E (phospholipase A2 group IVE)
- MBOAT2 (membrane bound glycerophospholipid O-acyltransferase 2)
- PLA2G2E (phospholipase A2 group IIE)
- PLA2G6 (phospholipase A2 group VI)
- CHPT1 (choline phosphotransferase 1)
- MUC1 (mucin 1, cell surface associated)
- PLA2G2D (phospholipase A2 group IID)
- PLA2G1B (phospholipase A2 group IB)
- PLA2G3 (phospholipase A2 group III)
- LPCAT1 (lysophosphatidylcholine acyltransferase 1)
- PLA2G10 (phospholipase A2 group X)
- PTDSS1 (phosphatidylserine synthase 1)
- PLA2G4C (phospholipase A2 group IVC)
- PLA2G4A (phospholipase A2 group IVA)
- PLA2G2A (phospholipase A2 group IIA)
- JMJD7-PLA2G4B (JMJD7-PLA2G4B readthrough)
- PLA2G4D (phospholipase A2 group IVD)
- PLD3 (phospholipase D family member 3)
- PLD1 (phospholipase D1)
- SGMS2 (sphingomyelin synthase 2)
- PLD2 (phospholipase D2)
